xanthine transmembrane transporter activity
Pseudomonas aeruginosa PAO1, Gene Ontology annotations

Enables the transfer of xanthine from one side of a membrane to the other. Xanthine (2,6-dihydroxypurine) is a purine formed in the metabolic breakdown of guanine, but is not present in nucleic acids.

Identifier: GO:0042907
Parent terms: is a purine nucleobase transmembrane transporter activity
Aspect: molecular function
Evidence codes: IBA biological aspect of ancestor

Genes annotated directly: enables, IBA (4):
- PA0166 (transporter)
- PA0352 (transporter)
- PA1507 (transporter)
- PA2938 (transporter)
